Gene set: chr5q11
Species: Homo sapiens
Database: MSigDB 2026.2.Hs, positional gene sets
Description: Ensembl 116 genes in cytogenetic band chr5q11
Exact source: Ensembl 116 human gene annotation on the GRCh38.p14 reference chromosomes only.

Members (101):
- ACTBL2 (actin beta like 2)
- AK4P2 (adenylate kinase 4 pseudogene 2)
- ANKRD55 (ankyrin repeat domain 55)
- ANKRD55-AS1 (ANKRD55 antisense RNA 1)
- ARL15 (ARF like GTPase 15)
- ASS1P9 (argininosuccinate synthetase 1 pseudogene 9)
- B3GNTL1P1 (B3GNTL1 pseudogene 1)
- C1GALT1P2 (C1GALT1 pseudogene 2)
- C5orf67 (chromosome 5 putative open reading frame 67)
- CCNO (cyclin O)
- CCNO-DT (CCNO divergent transcript)
- CDC20B (cell division cycle 20B)
- CSPG4BP (chondroitin sulfate proteoglycan family member 4B, pseudogene)
- DDX4 (DEAD-box helicase 4)
- DHX29 (DExH-box helicase 29)
- EMB (embigin)
- ENSG00000238326
- ENSG00000287709
- ENSG00000289060
- ENSG00000289709
- ESM1 (endothelial cell specific molecule 1)
- FST (follistatin)
- GAPT (GRB2 binding adaptor protein, transmembrane)
- GPBP1 (GC-rich promoter binding protein 1)
- GPX8 (glutathione peroxidase 8 (putative))
- GZMA (granzyme A)
- GZMK (granzyme K)
- GZMK-AS1 (GZMK antisense RNA 1)
- GZMOP (granzyme O, pseudogene)
- HMGB1P47 (high mobility group box 1 pseudogene 47)
- HMGN1P17 (high mobility group nucleosome binding domain 1 pseudogene 17)
- HNRNPH1P3 (heterogeneous nuclear ribonucleoprotein H1 pseudogene 3)
- HSPB3 (heat shock protein family B (small) member 3)
- IL31RA (interleukin 31 receptor A)
- IL6ST (interleukin 6 cytokine family signal transducer)
- IL6ST-DT (IL6ST divergent transcript)
- ISL1 (ISL LIM homeobox 1)
- ISL1-DT (ISL1 divergent transcript)
- ITGA1 (integrin subunit alpha 1)
- ITGA2 (integrin subunit alpha 2)
- ITGA2-AS1 (ITGA2 antisense RNA 1)
- ITGA2-AS2 (ITGA2 antisense RNA 2)
- KATNBL1P4 (katanin regulatory subunit B1 like 1 pseudogene 4)
- LINC01948 (long independently transcribed non-coding RNA 1948)
- LINC02101 (long independently transcribed non-coding RNA 2101)
- LINC02105 (long independently transcribed non-coding RNA 2105)
- LINC02106 (long independently transcribed non-coding RNA 2106)
- LINC02108 (long independently transcribed non-coding RNA 2108)
- LINC02118 (long independently transcribed non-coding RNA 2118)
- LINC02225 (long independently transcribed non-coding RNA 2225)
- LNCBRM (lncRNA SMARCA2 (BRM) associated)
- MAP3K1 (mitogen-activated protein kinase kinase kinase 1)
- MCIDAS (multiciliate differentiation and DNA synthesis associated cell cycle protein)
- MCIDAS-AS1 (MCIDAS antisense RNA 1)
- MIER3 (MIER family member 3)
- MIR449A (microRNA 449a)
- MIR449B (microRNA 449b)
- MIR449C (microRNA 449c)
- MIR548AE2 (microRNA 548ae-2)
- MIR5687 (microRNA 5687)
- MIR581 (microRNA 581)
- MOCS2 (molybdenum cofactor synthesis 2)
- MOCS2-DT (MOCS2 divergent transcript)
- MTREX (Mtr4 exosome RNA helicase)
- MTREX-AS1 (MTREX antisense RNA 1)
- NDUFB4P2 (NADH:ubiquinone oxidoreductase subunit B4 pseudogene 2)
- NDUFS4 (NADH:ubiquinone oxidoreductase subunit S4)
- PARP8 (poly(ADP-ribose) polymerase family member 8)
- PDE4D-AS1 (PDE4D antisense RNA 1)
- PELO (pelota mRNA surveillance and ribosome rescue factor)
- PELO-AS1 (PELO antisense RNA 1)
- PGAM1P1 (phosphoglycerate mutase 1 pseudogene 1)
- PLK2 (polo like kinase 2)
- PLPP1 (phospholipid phosphatase 1)
- PSMC1P4 (proteasome 26S subunit, ATPase 1 pseudogene 4)
- RAB3C (RAB3C, member RAS oncogene family)
- RLIG1P1 (RLIG1 pseudogene 1)
- RMEL3 (enriched in melanoma 3)
- RN7SL801P (RNA, 7SL, cytoplasmic 801, pseudogene)
- RNA5SP182 (RNA, 5S ribosomal pseudogene 182)
- RNA5SP183 (RNA, 5S ribosomal pseudogene 183)
- RNA5SP184 (RNA, 5S ribosomal pseudogene 184)
- RNA5SP185 (RNA, 5S ribosomal pseudogene 185)
- RNF138P1 (ring finger protein 138 pseudogene 1)
- RNU6-1296P (RNA, U6 small nuclear 1296, pseudogene)
- RNU6-272P (RNA, U6 small nuclear 272, pseudogene)
- RNU6-299P (RNA, U6 small nuclear 299, pseudogene)
- RNU6-480P (RNA, U6 small nuclear 480, pseudogene)
- RNU6ATAC2P (RNA, U6atac small nuclear 2, pseudogene)
- RPL13AP13 (ribosomal protein L13a pseudogene 13)
- RPL17P21 (ribosomal protein L17 pseudogene 21)
- RPL17P22 (ribosomal protein L17 pseudogene 22)
- RPL26P19 (ribosomal protein L26 pseudogene 19)
- RPL37P25 (ribosomal protein L37 pseudogene 25)
- RPL5P15 (ribosomal protein L5 pseudogene 15)
- RPS17P11 (ribosomal protein S17 pseudogene 11)
- SALL4P1 (spalt like transcription factor 4 pseudogene 1)
- SETD9 (SET domain containing 9)
- SLC38A9 (solute carrier family 38 member 9)
- SLC60A2P1 (SLC60A2 pseudogene 1)
- SNX18 (sorting nexin 18)
